# ciliogenesis

Organism: Homo sapiens
Source: Harmonizome dataset GeneRIF Biological Term Annotations
Set type: biological term
Association: gene-biological term associations from literature-supported statements describing functions of genes
Measurement: association by literature curation

The assembly of a cilium, a specialized eukaryotic organelle that consists of a filiform extrusion of the cell surface. Each cilium is bounded by an extrusion of the cytoplasmic membrane, and contains a regular longitudinal array of microtubules, anchored basally in a centriole. (Gene Ontology, GO_0042384)

Genes (48):
- ARL3 (ARF like GTPase 3)
- ARL6 (ARF like GTPase 6)
- B9D1 (B9 domain containing 1)
- BBS10 (Bardet-Biedl syndrome 10)
- BBS12 (Bardet-Biedl syndrome 12)
- BUB1B (BUB1 mitotic checkpoint serine/threonine kinase B)
- CCDC28B (coiled-coil domain containing 28B)
- CCP110 (centriolar coiled-coil protein 110)
- CEP162 (centrosomal protein 162)
- CEP250 (centrosomal protein 250)
- CEP290 (centrosomal protein 290)
- CEP43 (centrosomal protein 43)
- CPLANE1 (ciliogenesis and planar polarity effector complex subunit 1)
- CRB3 (crumbs cell polarity complex component 3)
- CROCC (ciliary rootlet coiled-coil, rootletin)
- DYNC2I1 (dynein 2 intermediate chain 1)
- EVC2 (EvC ciliary complex subunit 2)
- EXOC4 (exocyst complex component 4)
- EXOC5 (exocyst complex component 5)
- EXOC6 (exocyst complex component 6)
- FLCN (folliculin)
- FOXJ1 (forkhead box J1)
- HAP1 (huntingtin associated protein 1)
- HOOK2 (hook microtubule tethering protein 2)
- HTT (huntingtin)
- IL6 (interleukin 6)
- KIAA0586 (KIAA0586)
- KPNB1 (karyopherin subunit beta 1)
- MAPRE1 (microtubule associated protein RP/EB family member 1)
- MAPRE3 (microtubule associated protein RP/EB family member 3)
- MARK4 (microtubule affinity regulating kinase 4)
- MUC8 (mucin 8)
- NEK8 (NIMA related kinase 8)
- OCRL (OCRL inositol polyphosphate-5-phosphatase)
- PCM1 (pericentriolar material 1)
- POC1B (POC1 centriolar protein B)
- RAB8A (RAB8A, member RAS oncogene family)
- RAN (RAN, member RAS oncogene family)
- SCLT1 (sodium channel and clathrin linker 1)
- SMPD3 (sphingomyelin phosphodiesterase 3)
- SPMIP6 (sperm microtubule inner protein 6)
- STAT3 (signal transducer and activator of transcription 3)
- STK38L (serine/threonine kinase 38 like)
- TBC1D32 (TBC1 domain family member 32)
- TFF3 (trefoil factor 3)
- TTBK2 (tau tubulin kinase 2)
- VHL (von Hippel-Lindau tumor suppressor)
- WDPCP (WD repeat containing planar cell polarity effector)
